MP_DECREASED_PLASMA_CELL_NUMBER
Mus musculus, MSigDB 2026.2.Mm, Mammalian Phenotype Ontology

reduced number of terminally differentiated, post-mitotic, short-lived cells of the B cell lineage devoted to producing large amounts of immunoglobulin

Exact source: MP:0008098

Members (21):
Cd274, Cd4, Cd59a, Eef1a2, Galnt1, Gpr183, Icos, Ighm, Il2rg, Irf4, Jchain, Madcam1, Magt1, Mir148a, Mtor, Nkx2-3, Prdm1, Rgs1, Rragc, Tnfrsf17, Tnfsf15
